# Polyradiculoneuropathy

Organism: Homo sapiens
Source: DisGeNET, all sources
Class: Disease or Syndrome

Score below 0.1, mostly text-mined (8):
CSF2, GATA2, LAMC2, MAG, PMP22, NFASC, B3GAT1, DPYSL5

UMLS: C0032587
